transmembrane transport
Dictyostelium discoideum, Gene Ontology annotations

The process in which a solute is transported across a lipid bilayer, from one side of a membrane to the other.

Identifier: GO:0055085
Synonyms: membrane transport
Parent terms: is a transport; is a cellular process
Child terms with annotated genes: amino acid transmembrane transport (20); nucleotide-sugar transmembrane transport (4); carbohydrate transmembrane transport (8); monoatomic ion transmembrane transport (141); vacuolar transmembrane transport (4); phosphate ion transmembrane transport (7); vitamin transmembrane transport (2); oligopeptide transmembrane transport (5); azole transmembrane transport (1); xenobiotic export from cell (2); cytosol to endoplasmic reticulum transport (1); protein transmembrane transport (31); urea transmembrane transport (1); ammonium transmembrane transport (5); purine-containing compound transmembrane transport (7); pyrimidine-containing compound transmembrane transport (4); import across plasma membrane (12); export across plasma membrane (10); cytosol to Golgi apparatus transport (3); nucleoside transmembrane transport (3); nucleotide transmembrane transport (9); polyamine transmembrane transport (4); sulfate transmembrane transport (6); carboxylic acid transmembrane transport (15); mitochondrial transmembrane transport (20)
Aspect: biological process
Evidence codes: IBA biological aspect of ancestor; IEA electronic annotation

Genes annotated directly: involved in, IEA (176):
abcA1, abcA10, abcA11, abcA2, abcA3, abcA4, abcA5, abcA6, abcA7, abcA8, abcA9, abcB4, abcD1, abcD2, abcD3, abcG10, abcG11, abcG14, abcG15, abcG16, abcG17-1, abcG17-2, abcG18, abcG19, abcG2,
abcG20, abcG21, abcG23, abcG3, abcG5, abcG6, abcG9, abcH3, ancA, aqpA, arsB, CAX1, clcA, clcB, clcC, clcD, clcE, clcF, ctrA, ctrB, ctrC, DDB_G0267504, DDB_G0267582, DDB_G0267874, DDB_G0268074,
DDB_G0268784, DDB_G0268862, DDB_G0269332, DDB_G0269594, DDB_G0269964, DDB_G0270586, DDB_G0271672, DDB_G0271894, DDB_G0272192, DDB_G0272468, DDB_G0272550, DDB_G0272783, DDB_G0273091, DDB_G0273195, DDB_G0273735, DDB_G0273809, DDB_G0274209, DDB_G0274547, DDB_G0274807, DDB_G0275061, DDB_G0275169, DDB_G0275773, DDB_G0276429, DDB_G0276663, DDB_G0277167,
DDB_G0277181, DDB_G0277253, DDB_G0277515, DDB_G0277773, DDB_G0278047, DDB_G0278161, DDB_G0278265, DDB_G0278575, DDB_G0278609, DDB_G0278675, DDB_G0279065, DDB_G0279275, DDB_G0279443, DDB_G0279807, DDB_G0279943, DDB_G0280761, DDB_G0281643, DDB_G0281877, DDB_G0281921, DDB_G0282067, DDB_G0282311, DDB_G0282945, DDB_G0283191, DDB_G0283629, DDB_G0284135,
DDB_G0284377, DDB_G0284893, DDB_G0284943, DDB_G0285299, DDB_G0285511, DDB_G0285541, DDB_G0285611, DDB_G0286043, DDB_G0286639, DDB_G0286749, DDB_G0287003, DDB_G0287301, DDB_G0287303, DDB_G0287423, DDB_G0287425, DDB_G0287843, DDB_G0288435, DDB_G0288535, DDB_G0288929, DDB_G0289105, DDB_G0289701, DDB_G0289703, DDB_G0289707, DDB_G0289715, DDB_G0289771,
DDB_G0290153, DDB_G0290691, DDB_G0291141, DDB_G0291279, DDB_G0291384, DDB_G0291720, DDB_G0291824, DDB_G0291888, DDB_G0292132, DDB_G0292412, DDB_G0292432, DDB_G0292884, DDB_G0295753, mcfA, mcfB, mcfC, mcfD, mcfE, mcfF, mcfG, mcfH, mcfJ, mcfK, mcfL, mcfN,
mcfO, mcfP, mcfR, mcfT, mcfV, mcfW, mcfX, mfsd1, nhe1, porA, rimA, sfxn, symA, tmem184A, tmem184B, tmem184C, tmem184D, tmem184E, tom40, ucpB, ucpC, wacA, zntA, zntB, zntC,
zntD

Genes annotated directly: involved in, IBA (19):
- DDB_G0304561 (transmembrane protein)
- abcG24 (ABC transporter G family protein)
- DDB_G0282159 (hypothetical protein)
- DDB_G0284955 (P-type ATPase)
- DDB_G0278631 (DUF250 family protein)
- abcH4 (hypothetical protein)
- abcH2 (hypothetical protein)
- abcG7 (ABC transporter G family protein)
- abcG8 (ABC transporter G family protein)
- DDB_G0279183 (P-type ATPase)
- abcG22 (ABC transporter G family protein)
- abcG4 (ABC transporter G family protein)
- DDB_G0284849 (P-type ATPase)
- abcG12 (ABC transporter G family protein)
- DDB_G0270422 (hypothetical protein)
- ctaA (hypothetical protein)
- DDB_G0285839 (hypothetical protein)
- DDB_G0287319 (hypothetical protein)
- abcH1 (hypothetical protein)

Genes annotated directly: involved in, IEA; IBA (41):
- DDB_G0274069 (hypothetical protein)
- abcB2 (ABC transporter B family protein)
- abcC15 (ABC transporter C family protein)
- DDB_G0292830 (hypothetical protein)
- DDB_G0278261 (solute carrier family 2 member protein)
- DDB_G0281155 (sugar transporter family protein)
- abcG1 (ABC transporter G family protein)
- abcC8 (ABC transporter C family protein)
- abcB6 (ABC transporter B family protein)
- abcC5 (ABC transporter C family protein)
- mcfM (mitochondrial substrate carrier family protein)
- abcC2 (ABC transporter C family protein)
- abcC14 (ABC transporter C family protein)
- abcB1 (ABC transporter B family protein)
- slc44a2 (solute carrier family 44 protein member 2)
- tagB (ABC transporter B family protein)
- DDB_G0269978 (hypothetical protein)
- DDB_G0290253 (hypothetical protein)
- DDB_G0269602 (hypothetical protein)
- abcC13 (ABC transporter C family protein)
- abcC9 (ABC transporter C family protein)
- tagA (ABC transporter B family protein)
- abcB7 (ABC transporter B family protein)
- DDB_G0286151 (hypothetical protein)
- DDB_G0288717 (hypothetical protein)
- abcC6 (ABC transporter C family protein)
- abcC3 (ABC transporter C family protein)
- mcfI (mitochondrial substrate carrier family protein)
- comD (drug resistance transporter, EmrB/QacA subfamily protein)
- abcC12 (ABC transporter C family protein)
- DDB_G0274487 (hypothetical protein)
- DDB_G0268060 (hypothetical protein)
- abcB5 (ABC transporter B family protein)
- tagC (ABC transporter B family protein)
- abcC7 (ABC transporter C family protein)
- DDB_G0272636 (hypothetical protein)
- DDB_G0286611 (RNA recognition motif-containing protein RRM)
- abcC1 (ABC transporter C family protein)
- tagD (ABC transporter B family protein)
- abcB3 (ABC transporter B family protein)
- abcC10 (ABC transporter C family protein)

Further genes annotated to more specific terms (159):
DDB_G0283155, DDB_G0275813, DDB_G0270104, atp7a, DDB_G0293074, vatP, plc, DDB_G0277007, DDB_G0287825, cyc1, dnajc19, sec61g, patA, tmem144A, DDB_G0285545, DDB_G0268810, sec61b, rhgB, DDB_G0290647, pex2, DDB_G0269546, sec61a, DDB_G0281515, DDB_G0276259, vatA,
vatD-1, DDB_G0269590, mcfY, srp14-1, grpE, pex6, DDB_G0291554, DDB_G0289473, nad4, vatH, DDB_G0278059, DDB_G0273235, DDB_G0289985, DDB_G0272220, pex12, DDB_G0273675, DDB_G0287617, cxgE, cox3, DDB_G0281513, nad9, DDB_G0291275, DDB_G0269864, mmgt, atp1,
amtA, ucr, DDB_G0283439, p2xE, cytB, DDB_G0269046, srp54, DDB_G0288055, DDB_G0291107, atp6, mcfU, iplA, DDB_G0267508, p2xB, DDB_G0277263, DDB_G0272999, pex1, vatB, DDB_G0274331, DDB_G0286429, DDB_G0292478, DDB_G0270160, DDB_G0282971, pex10, DDB_G0286541,
kcnma1, DDB_G0270196, nad1, ndufs8, DDB_G0287613, nad3, ndufs7, DDB_G0269220, DDB_G0275297, mcfQ, pex14, DDB_G0275951, DDB_G0285587, amtC, vatD-2, ucpA, vatF, vatM, DDB_G0275377, potA, DDB_G0292818, srp14-2, ionA, DDB_G0274481, rhgA,
p2xA, nad4L, DDB_G0289423, p2xC, nad6, ndufs4, DDB_G0270186, vatC, patB, DDB_G0282801, cox1/2, DDB_G0291892, DDB_G0276625, DDB_G0286235, atp9, cxgS, mcfZ, pex5, cxdA, tom7, DDB_G0287959, DDB_G0268228, tmem144B, nad11, DDB_G0267924,
nad2, DDB_G0268360, DDB_G0290313, ctns, nad7, romo1, DDB_G0277971, p80, ndufv1, DDB_G0275815, DDB_G0272544, atp5b, vatE, DDB_G0283865, ndufv2, DDB_G0274141, DDB_G0268478, p2xD, pex4, DDB_G0287763, pex13, pex7, orfR1062, nramp1, bcs1lB,
timm17, mcfS, timm16, xpr1, DDB_G0281489, nad5, bcs1lA, amtB, DDB_G0284605
